PMC6995218-12864 2020 6525 MOESM5 ESM.xlsx-LXR-RXR Act 18 AR-DEGs-Symbol AR
Homo sapiens, Enrichr library Rummagene transcription factors

Study: PMC6995218
Set type: gene sets mined from supplementary tables of open-access papers
Resource: https://rummagene.com/

Genes (17):
ABCG5, AHSG, ALB, AMBP, C3, CYP51A1, ECHS1, FGA, GC, HMGCR, IL1R1, IL1RAP, IL33R, LPL, PCYOX1, SCD, VTN
